# Gastric chief cells

Organism: Homo sapiens
Source: PanglaoDB
Organ: GI tract
Germ layer: Endoderm

Canonical markers (9):
LEP, ANPEP, LGR5, PRKCZ, EGFR, RAB3D, CHIA, CHRM3, KCNQ1

Other markers (1):
BHLHA15
